rectum
Homo sapiens, Harmonizome dataset TISSUES Experimental Tissue Protein Expression Evidence Scores

The terminal part of the intestine from the sigmoid flexure to the anus. (BRENDA Tissue and Enzyme Source Ontology, BTO_0001158)

Set type: tissue
Association: protein-tissue associations by integrating evidence from experimental studies
Measurement: association by data aggregation

Genes (218):
HIP1R, NKTR, CEBPB, NHERF4, PLD3, LAMA5, MXRA8, LAMA3, LAMA1, TRAPPC9, HSPG2, CCDC62, BFAR, DSP, NRIP1, FLNC, CEP63, FBN2, VWA5B1, TAF1, DDI1, ZC3H4, LUZP1, GCC1, FBN1,
AHNAK, FBN3, AHNAK2, IRF7, ALB, CLTC, PSPC1, DRD4, USH1C, FCGBP, METTL18, TNXA, COL6A3, TNXB, VCL, C3, IQGAP2, NDUFB10, TRIM25, ZBTB7C, LAMB2, INTS15, PTPRU, STX7, DNASE1L3,
PYGB, MYOF, FUS, LAMB1, BLVRA, NPM1, TXNL4A, NUCLEOLIN, TF, LRPPRC, TNC, FASN, A2M, TOMM20, EEA1, GPA33, HARBI1, SLMAP, HADHA, KIF20B, ZNF518B, MUC5B, CHAMP1, PDIA3, PDIA4,
SCAF8, PDZD9, ALYREF, HEXIM1, KRT20, TGFBI, MTHFD1L, RAMAC, NDUFA8, PPP1R8, CA1, CA4, GCDH, BYSL, LAMA4, PCCB, LTF, HAL, COPA, CP, PPM1G, SERBP1, HSPA9, VASP, FKBP8,
CAPN1, HRNR, ZG16, PDS5B, GTF2I, KIF5B, KIF5A, POLD1, STK24, PPP1R15B, AKAP1, PIGR, SRSF6, TRAP1, SRMS, MVP, SF3A1, MTHFD1, MYO5B, HNRNPA2B1, RPL10, CDK9, MTMR6, CLGN, PIK3CG,
PPP4R1L, TENT4A, SND1, CD151, ZC3H18, CKAP5, PGK1, PGK2, WDR1, SNAPC4, DSC2, KIAA0753, COL6A1, UGDH, HNRNPK, HNRNPM, NOL4L, CTNNA2, CTNNA1, NACA3P, CDHR5, EPRS1, ACO1, ACO2, HNRNPC,
COPS5, MUC4, NID1, NID2, STIP1, DCC, IRAK1BP1, SPATA17, BACC1, XRCC5, PECR, HSPD1, UBA1, UBTF, MAP7, ITGA11, HNRNPL, FGB, DCTN1, CDH17, FERMT2, NACA, ITGA1, VIL1, FBXW5,
VCP, GOLGB1, P4HB, UGGT1, NEFH, TMEM87A, HNRNPUL2, RAB7A, RBM8A, MRC1, HSP90B1, CA13, MDM2, SMC1A, COPG1, COPG2, SHE, TCFL5, CCDC32, KRT77, COL12A1, EIF3A, KRT19, ME2, MRPS22,
LMNB1, LMNB2, KRT4, LMNA, ATP5F1A, KASH5, MIA3, CSPG4, HMGB1, MMUT, H3-4, F13A1, MT1A, ERP29, CANX, KARS1, ARFGEF2, H3-3A
